early onset progressive encephalopathy with brain atrophy and thin corpus callosum
Rattus norvegicus, Rat Genome Database disease ontology annotations

An autosomal recessive intellectual developmental disorder characterized by onset at birth or in infancy of developmental delay, intellectual disability, seizures, secondary hypomyelination, cerebral atrophy, and thin corpus callosum that has material basis in homozygous or compound heterozygous mutation in the TBCD gene on chromosome 17q25.

Identifier: DOID:0070423
Synonyms: EARLY-ONSET PROGRESSIVE DIFFUSE BRAIN ATROPHY-MICROCEPHALY-MUSCLE WEAKNESS-OPTIC ATROPHY SYNDROME; PEBAT; TBCD-related condition; TBCD-RELATED DISORDERS
Parent terms: is a autosomal recessive intellectual developmental disorder; is a Atrophy; is a Nervous System Malformations
Evidence codes: ISO sequence orthology

Genes annotated directly (1):
- Tbcd (tubulin folding cofactor D): ISO from OMIM; ISO from ClinVar PMID:17576681
